Organism: Homo sapiens
Source: Enrichr library Virus-Host PPI P-HIPSTer 2020
Set type: human proteins that interact, or are predicted to interact, with a virus or viral protein
Resource: http://phipster.org/

Genes (75):
- AHCY (adenosylhomocysteinase)
- AP2A1 (adaptor related protein complex 2 subunit alpha 1)
- APP (amyloid beta precursor protein)
- ATM (ATM serine/threonine kinase)
- ATP1B1 (ATPase Na+/K+ transporting subunit beta 1)
- ATP5F1B (ATP synthase F1 subunit beta)
- B2M (beta-2-microglobulin)
- BAG3 (BAG cochaperone 3)
- BRCA1 (BRCA1 DNA repair associated)
- C1S (complement C1s)
- C2 (complement C2)
- C4BPA (complement component 4 binding protein alpha)
- CD46 (CD46 molecule)
- CD55 (CD55 molecule (Cromer blood group))
- CD8A (CD8 subunit alpha)
- CFB (complement factor B)
- CFH (complement factor H)
- CFHR4 (complement factor H related 4)
- CFHR5 (complement factor H related 5)
- CSMD1 (CUB and Sushi multiple domains 1)
- CSMD2 (CUB and Sushi multiple domains 2)
- CSMD3 (CUB and Sushi multiple domains 3)
- CSNK2A1 (casein kinase 2 alpha 1)
- EGFR (epidermal growth factor receptor)
- ELAVL1 (ELAV like RNA binding protein 1)
- EP300 (EP300 lysine acetyltransferase)
- ESR1 (estrogen receptor 1)
- EZR (ezrin)
- FASLG (Fas ligand)
- FLNA (filamin A)
- FN1 (fibronectin 1)
- GRB2 (growth factor receptor bound protein 2)
- ICAM1 (intercellular adhesion molecule 1)
- ICAM4 (intercellular adhesion molecule 4 (Landsteiner-Wiener blood group))
- ITGA4 (integrin subunit alpha 4)
- ITGB1 (integrin subunit beta 1)
- JUP (junction plakoglobin)
- KLK14 (kallikrein related peptidase 14)
- LILRB1 (leukocyte immunoglobulin like receptor B1)
- MASP2 (MBL associated serine protease 2)
- MEX3C (mex-3 RNA binding family member C)
- MSN (moesin)
- NOTCH1 (notch receptor 1)
- NPM1 (nucleophosmin 1)
- PCK1 (phosphoenolpyruvate carboxykinase 1)
- PFAS (phosphoribosylformylglycinamidine synthase)
- PRSS3P2 (PRSS3 pseudogene 2)
- PSMC1 (proteasome 26S subunit, ATPase 1)
- PSMD4 (proteasome 26S subunit ubiquitin receptor, non-ATPase 4)
- SELE (selectin E)
- SELP (selectin P)
- SEZ6L (seizure related 6 homolog like)
- SEZ6L2 (seizure related 6 homolog like 2)
- SFN (stratifin)
- SRC (SRC proto-oncogene, non-receptor tyrosine kinase)
- SRPK2 (SRSF protein kinase 2)
- STAT1 (signal transducer and activator of transcription 1)
- STAT3 (signal transducer and activator of transcription 3)
- SUMO2 (small ubiquitin like modifier 2)
- SUSD4 (sushi domain containing 4)
- SVEP1 (sushi, von Willebrand factor type A, EGF and pentraxin domain containing 1)
- TAP2 (transporter 2, ATP binding cassette subfamily B member)
- TARS1 (threonyl-tRNA synthetase 1)
- TERF2 (telomeric repeat binding factor 2)
- TRAF2 (TNF receptor associated factor 2)
- TRIM28 (tripartite motif containing 28)
- VARS1 (valyl-tRNA synthetase 1)
- VCAM1 (vascular cell adhesion molecule 1)
- VCP (valosin containing protein)
- YWHAB (tyrosine 3-monooxygenase/tryptophan 5-monooxygenase activation protein beta)
- YWHAE (tyrosine 3-monooxygenase/tryptophan 5-monooxygenase activation protein epsilon)
- YWHAG (tyrosine 3-monooxygenase/tryptophan 5-monooxygenase activation protein gamma)
- YWHAH (tyrosine 3-monooxygenase/tryptophan 5-monooxygenase activation protein eta)
- YWHAQ (tyrosine 3-monooxygenase/tryptophan 5-monooxygenase activation protein theta)
- YWHAZ (tyrosine 3-monooxygenase/tryptophan 5-monooxygenase activation protein zeta)

Set: Human cosavirus full_polyprotein 1..2121
